Organism: Homo sapiens
Source: Enrichr library PhenGenI Association 2021
Set type: genes mapped to variants associated with a trait
Resource: https://www.ncbi.nlm.nih.gov/gap/phegeni

Genes (194):
KLHL31 FAM81B WDR4 MIR365B TRPS1 MIR1-1HG MIR1202 ALKBH8 UTRN RTN4 LOC285000 PPIGP1 INTS12 KRT8P37 RET LINC00708 ASB6 MIR548AV HMGN1P22 LOC101929558 PRKCQ-AS1 GSTCD ASB9P1 STX18-AS1 RPL7AP69
EIF4A1P12 CHD2 PLEKHH2 HSP90AB2P ARHGAP5-AS1 MED12L LINC01101 MIR548AG1 LOC101928279 ABCC1 ZFR2 GBP6 ITGB3 TRY-GTA11-1 NRG3 PRKCE LRRTM4 RPL5P20 RAB12 AOAH FBXO15 RNA5SP471 MARK2P15 ZBED5-AS1 MIR378C
MSX1 HMGB3P3 CR2 ATP6V1G1 KC6 NRXN3 CNTN5 HNRNPCP9 RNA5SP169 LSM1P1 MIR5100 KRT8P21 ASPG RNF32-DT LHFPL3 MALRD1 RNU6-36P RAP1GAP2 LPP LSM3P2 GBP5 WHRN ETV6 ZSWIM5P3 UBQLN1
PRSS35 KIF4B TLR6 LRRIQ3 ICE1 LSP1P3 LINC00706 RPSAP56 MLIP-IT1 GLRX3 LOC101928989 EEF1A1 SMARCE1P1 LOC101927661 IDNK U2AF1 NCKAP5 RHOBTB2 LOC644838 SNAP91 SHH LOC101929529 PGRMC2 COPRS RNA5SP205
PRRX2 MYO10 AOAH-IT1 SUCLA2P2 LOC100996286 CLHC1 LOC101929507 SNTB1 LINC00659 AQP7 MIR492 AKR1B1P6 KALRN CUBN LINC01533 FLJ31104 SCGB1D2 TRC-GCA18-1 ASTN2 MYT1L TLR1 FBN3 RNA5SP347 SRIP1 LOC101927066
MARCHF10 CREB5 EFCAB13-DT RNA5SP156 RPL31P42 PSAT1 POM121L12 PURPL NOX3 MIMT1 SPRY2 PSMD7 RPL26P28 ARHGEF38 UNC93A LRRC1 LOC102723944 DNAH8 EPHA4 SERBP1 PPIAP22 PVT1 AQP3 TUSC1 PRKN
MIR4268 CHODL UBA52P1 FRAS1 RPL17P45 RNY5P4 LINC01163 NPVF TRIM58 GCNT1 FBXW7 LINC01241 SLC6A6P1 NTSR1 NUBPL TNFSF9 HNRNPA1P56 CICP17 IRX6 HNRNPA1P31 LOC102800447 MIR135A2 RPL26P3 TCP10L2 SGCG
MIR1204 SMAD2 MTND2P8 SP4 SCGB2A2 SGCD SYK ANKRD55 GLI2 LINC00536 PPP2R2A UCN3 TPMTP1 CERS4 COG6 JADE1 IRX5 NPM1P18 LHFPL6

Set: Antihypertensive Agents
